# helicase activity

Organism: Candida dubliniensis CD36
Source: Gene Ontology annotations
Aspect: molecular function
Evidence codes: IEA electronic annotation

Catalysis of the reaction: ATP + H2O = ADP + phosphate, to drive the unwinding of a DNA or RNA helix.

Genes annotated directly: enables, IEA (8):
- DNA2 (bifunctional ATP-dependent DNA helicase/ssDNA endodeoxyribonuclease)
- CD36_32210 (RNA helicase)
- CD36_06590 (ATP-dependent 5'-3' DNA helicase)
- NAM7 (ATP-dependent RNA helicase)
- SGS1 (ATP-dependent DNA helicase)
- RAD3 (TFIIH/NER complex ATP-dependent 5'-3' DNA helicase subunit)
- CD36_16120 (uncharacterized protein)
- SEN1 (putative DNA/RNA helicase)

Further genes annotated to more specific terms (11):
- CD36_22910 (uncharacterized protein)
- CD36_73050 (ATP-dependent RNA helicase)
- CD36_84980 (DNA helicase)
- CD36_85130 (putative ATP-dependent RNA helicase)
- CDC47 (DNA replication licensing factor MCM7)
- CDC54 (MCM DNA helicase complex subunit)
- HMI1 (ATP-dependent 3'-5' DNA helicase)
- MCM6 (MCM DNA helicase complex subunit)
- MPH1 (3'-5' DNA helicase)
- PIF1 (DNA helicase)
- SKI2 (SKI complex RNA helicase subunit)

Identifier: GO:0004386
Synonyms: ATP-dependent helicase activity
Parent terms: is a nucleic acid conformation isomerase activity; is a catalytic activity, acting on a nucleic acid; is a ATP-dependent activity
Child terms with annotated genes: DNA helicase activity (10); RNA helicase activity (6); DNA/RNA helicase activity (4)
